microRNA set: protein heterodimerization activity (GO:0046982)
Species: Mus musculus
Database: miEAA, GO Annotations indirect mature

microRNAs (280):
mmu-miR-376c-3p, mmu-miR-1904, mmu-miR-377-3p, mmu-miR-29a-3p, mmu-miR-136-5p, mmu-miR-183-5p, mmu-miR-363-5p, mmu-miR-466e-3p, mmu-miR-3064-5p, mmu-miR-1198-5p, mmu-miR-26a-5p, mmu-miR-3098-3p, mmu-miR-3097-3p, mmu-miR-205-5p, mmu-miR-23a-3p, mmu-let-7e-5p, mmu-miR-24-3p, mmu-miR-743b-3p, mmu-miR-665-3p, mmu-miR-1897-5p, mmu-miR-3097-5p, mmu-miR-669e-5p, mmu-miR-146a-3p, mmu-miR-1264-3p, mmu-miR-126a-3p,
mmu-miR-203-3p, mmu-miR-466i-5p, mmu-miR-135b-5p, mmu-miR-3473c, mmu-miR-466e-5p, mmu-miR-369-3p, mmu-miR-466a-3p, mmu-miR-132-3p, mmu-miR-767, mmu-miR-3473b, mmu-miR-5627-5p, mmu-miR-3089-5p, mmu-miR-465b-5p, mmu-miR-466o-3p, mmu-miR-18a-5p, mmu-miR-717, mmu-miR-466l-3p, mmu-miR-3072-3p, mmu-miR-93-5p, mmu-miR-155-5p, mmu-miR-103-3p, mmu-miR-466c-3p, mmu-miR-6940-3p, mmu-miR-495-3p, mmu-miR-503-5p,
mmu-miR-3966, mmu-miR-24-1-5p, mmu-miR-466d-3p, mmu-miR-27a-3p, mmu-miR-466j, mmu-miR-126a-5p, mmu-miR-452-5p, mmu-miR-150-5p, mmu-miR-494-3p, mmu-miR-3093-5p, mmu-miR-1b-5p, mmu-miR-770-5p, mmu-miR-1192, mmu-miR-344f-3p, mmu-miR-5114, mmu-miR-362-3p, mmu-miR-873a-5p, mmu-miR-509-5p, mmu-miR-19b-3p, mmu-miR-142a-3p, mmu-miR-17-3p, mmu-miR-31-5p, mmu-miR-1903, mmu-miR-15b-5p, mmu-miR-3110-5p,
mmu-miR-24-2-5p, mmu-miR-96-5p, mmu-miR-199a-3p, mmu-miR-292a-5p, mmu-miR-425-5p, mmu-miR-690, mmu-miR-421-3p, mmu-miR-511-5p, mmu-miR-208a-5p, mmu-miR-3474, mmu-miR-3082-5p, mmu-miR-340-5p, mmu-miR-133a-3p, mmu-miR-182-5p, mmu-miR-195a-5p, mmu-miR-327, mmu-miR-148a-3p, mmu-miR-3085-3p, mmu-miR-218-5p, mmu-miR-1928, mmu-miR-344e-3p, mmu-miR-5110, mmu-miR-19a-3p, mmu-miR-3077-3p, mmu-miR-200b-3p,
mmu-miR-344d-3p, mmu-miR-674-5p, mmu-miR-3068-5p, mmu-miR-335-5p, mmu-miR-124-3p, mmu-miR-378a-3p, mmu-miR-300-3p, mmu-miR-3059-5p, mmu-miR-27b-3p, mmu-miR-703, mmu-miR-484, mmu-miR-297b-3p, mmu-miR-223-3p, mmu-miR-669b-5p, mmu-miR-145a-5p, mmu-miR-15a-5p, mmu-miR-20b-5p, mmu-miR-3110-3p, mmu-miR-544-5p, mmu-miR-511-3p, mmu-miR-362-5p, mmu-miR-128-3p, mmu-miR-298-5p, mmu-miR-467e-5p, mmu-miR-3475-3p,
mmu-miR-101a-3p, mmu-miR-297a-5p, mmu-miR-199a-5p, mmu-miR-5135, mmu-miR-3101-5p, mmu-miR-466b-3p, mmu-miR-669f-3p, mmu-miR-29c-3p, mmu-miR-465a-5p, mmu-miR-451a, mmu-miR-449a-5p, mmu-miR-320-3p, mmu-miR-709, mmu-miR-467g, mmu-miR-204-5p, mmu-miR-466g, mmu-miR-138-5p, mmu-miR-216a-5p, mmu-miR-466f-3p, mmu-miR-499-5p, mmu-miR-3971, mmu-miR-3064-3p, mmu-miR-34a-5p, mmu-miR-683, mmu-miR-539-3p,
mmu-miR-33-5p, mmu-miR-3065-5p, mmu-miR-5101, mmu-miR-381-3p, mmu-miR-3106-5p, mmu-miR-1195, mmu-miR-181a-5p, mmu-miR-501-5p, mmu-miR-1981-5p, mmu-miR-30c-5p, mmu-miR-466k, mmu-miR-743a-3p, mmu-miR-22-3p, mmu-miR-301b-3p, mmu-miR-374c-5p, mmu-miR-3095-5p, mmu-miR-190a-5p, mmu-miR-1187, mmu-miR-149-5p, mmu-miR-329-3p, mmu-miR-677-5p, mmu-miR-343, mmu-miR-466a-5p, mmu-let-7b-5p, mmu-miR-706,
mmu-miR-466l-5p, mmu-miR-107-3p, mmu-miR-7017-5p, mmu-miR-692, mmu-miR-429-3p, mmu-miR-1892, mmu-miR-1896, mmu-miR-465c-5p, mmu-miR-1199-5p, mmu-miR-6901-3p, mmu-miR-3471, mmu-miR-3473d, mmu-miR-1971, mmu-miR-129-1-3p, mmu-miR-101b-3p, mmu-miR-129-5p, mmu-miR-467f, mmu-miR-544-3p, mmu-miR-466p-3p, mmu-miR-181d-5p, mmu-miR-466d-5p, mmu-miR-466m-5p, mmu-miR-20a-5p, mmu-miR-9-5p, mmu-miR-210-3p,
mmu-miR-29a-5p, mmu-miR-3470b, mmu-miR-3102-3p, mmu-miR-342-3p, mmu-miR-17-5p, mmu-miR-10a-5p, mmu-miR-3105-3p, mmu-miR-290a-5p, mmu-miR-30b-5p, mmu-miR-16-5p, mmu-miR-466m-3p, mmu-miR-741-3p, mmu-miR-29b-3p, mmu-miR-344b-3p, mmu-miR-1a-3p, mmu-miR-804, mmu-miR-211-5p, mmu-miR-5119, mmu-miR-5125, mmu-miR-669m-5p, mmu-miR-1954, mmu-miR-669m-3p, mmu-miR-224-5p, mmu-miR-466p-5p, mmu-miR-466q,
mmu-miR-712-5p, mmu-miR-30e-5p, mmu-miR-669c-3p, mmu-miR-669d-5p, mmu-miR-135a-5p, mmu-miR-144-3p, mmu-miR-466i-3p, mmu-miR-208b-3p, mmu-miR-7b-5p, mmu-miR-5120, mmu-miR-466h-5p, mmu-miR-222-3p, mmu-miR-467h, mmu-miR-374b-5p, mmu-miR-3076-5p, mmu-miR-673-5p, mmu-miR-1953, mmu-miR-146a-5p, mmu-miR-686, mmu-miR-3087-3p, mmu-miR-337-3p, mmu-miR-339-5p, mmu-miR-450b-5p, mmu-miR-3058-5p, mmu-miR-758-3p,
mmu-miR-350-3p, mmu-miR-10b-5p, mmu-miR-497a-5p, mmu-miR-541-5p, mmu-miR-5133, mmu-miR-410-3p, mmu-miR-125a-5p, mmu-miR-467a-5p, mmu-miR-546, mmu-miR-324-3p, mmu-miR-221-3p, mmu-miR-1969, mmu-miR-106a-5p, mmu-miR-7685-5p, mmu-miR-129-2-3p, mmu-miR-5123, mmu-miR-335-3p, mmu-miR-106b-5p, mmu-miR-802-5p, mmu-miR-208a-3p, mmu-miR-466n-5p, mmu-miR-184-3p, mmu-miR-125b-5p, mmu-miR-466f, mmu-miR-466f-5p,
mmu-miR-34b-5p, mmu-miR-1251-5p, mmu-miR-142a-5p, mmu-miR-375-3p, mmu-miR-3470a
